Organism: Homo sapiens
Source: DSigDB
Evidence: PubChem bioassay activity

Targets (5):
- ALDH1A1 (aldehyde dehydrogenase 1 family member A1): Potency 28.1838 uM
- HSPB1 (heat shock protein family B (small) member 1)
- CBX1 (chromobox 1): Potency 0.0095 uM
- TDP1 (tyrosyl-DNA phosphodiesterase 1): Potency 31.6228 uM
- NFE2L2 (NFE2 like bZIP transcription factor 2): Ratio Potency (uM) 11.8823 uM; Potency 48.5577 uM

Compound: phenoxybenzamine
